Organism: Homo sapiens
Source: Enrichr library Orphanet Augmented 2021
Set type: genes associated with a disease
Resource: http://www.orphadata.org/

Genes (101):
- AFG2A (AAA ATPase AFG2A)
- AHCTF1 (AT-hook containing transcription factor 1)
- ALMS1 (ALMS1 centrosome and basal body associated protein)
- ANKRD17 (ankyrin repeat domain 17)
- ANKRD26 (ankyrin repeat domain 26)
- ANKRD36 (ankyrin repeat domain 36)
- ANKRD36C (ankyrin repeat domain 36C)
- AQR (aquarius intron-binding spliceosomal factor)
- ARID2 (AT-rich interaction domain 2)
- ASH1L (ASH1 like histone lysine methyltransferase)
- BDP1 (BDP1 general transcription factor IIIB subunit)
- BIRC6 (baculoviral IAP repeat containing 6)
- BLTP1 (bridge-like lipid transfer protein family member 1)
- BPTF (bromodomain PHD finger transcription factor)
- BRWD1 (bromodomain and WD repeat domain containing 1)
- CASP8AP2 (caspase 8 associated protein 2)
- CCDC171 (coiled-coil domain containing 171)
- CDK13 (cyclin dependent kinase 13)
- CEP192 (centrosomal protein 192)
- CEP295 (centrosomal protein 295)
- CEP350 (centrosomal protein 350)
- CEP97 (centrosomal protein 97)
- CHD6 (chromodomain helicase DNA binding protein 6)
- CHD8 (chromodomain helicase DNA binding protein 8)
- CHD9 (chromodomain helicase DNA binding protein 9)
- CLASP1 (cytoplasmic linker associated protein 1)
- CPLANE1 (ciliogenesis and planar polarity effector complex subunit 1)
- DMXL1 (Dmx like 1)
- ERCC6L2 (ERCC excision repair 6 like 2)
- FRYL (FRY like transcription coactivator)
- GIGYF2 (GRB10 interacting GYF protein 2)
- HECTD1 (HECT domain E3 ubiquitin protein ligase 1)
- HELZ (helicase with zinc finger)
- HUWE1 (HECT, UBA and WWE domain containing E3 ubiquitin protein ligase 1)
- ICE1 (interactor of little elongation complex ELL subunit 1)
- KIAA0586 (KIAA0586)
- KLHL11 (kelch like family member 11)
- KMT2A (lysine methyltransferase 2A)
- KMT2C (lysine methyltransferase 2C)
- LRBA (LPS responsive beige-like anchor protein)
- MACF1 (microtubule actin crosslinking factor 1)
- MDN1 (midasin AAA ATPase 1)
- MED13 (mediator complex subunit 13)
- MGA (MAX dimerization protein MGA)
- MIB1 (MIB E3 ubiquitin protein ligase 1)
- MPHOSPH9 (M-phase phosphoprotein 9)
- MTR (5-methyltetrahydrofolate-homocysteine methyltransferase)
- MYO9A (myosin IXA)
- NBAS (NBAS subunit of NRZ tethering complex)
- NF1 (neurofibromin 1)
- NIPBL (NIPBL cohesin loading factor)
- NR2C2 (nuclear receptor subfamily 2 group C member 2)
- PARGP1 (PARG pseudogene 1)
- PCM1 (pericentriolar material 1)
- PHF3 (PHD finger protein 3)
- PHIP (PHIP subunit of CUL4-Ring ligase complex)
- PIKFYVE (phosphoinositide kinase, FYVE-type zinc finger containing)
- POU2F1 (POU class 2 homeobox 1)
- PRKDC (protein kinase, DNA-activated, catalytic subunit)
- PRR14L (proline rich 14 like)
- PRRC2C (proline rich coiled-coil 2C)
- QSER1 (glutamine and serine rich 1)
- RALGAPA1 (Ral GTPase activating protein catalytic subunit alpha 1)
- RANBP2 (RAN binding protein 2)
- RBM12B (RNA binding motif protein 12B)
- RIF1 (replication timing regulatory factor 1)
- SCAF8 (SR-related CTD associated factor 8)
- SETD2 (SET domain containing 2, histone lysine methyltransferase)
- SHPRH (SNF2 histone linker PHD RING helicase)
- SMG1 (SMG1 nonsense mediated mRNA decay associated PI3K related kinase)
- SMG1P1 (SMG1 pseudogene 1)
- SMG1P3 (SMG1 pseudogene 3)
- SPICE1 (spindle and centriole associated protein 1)
- TAF1 (TATA-box binding protein associated factor 1)
- TAOK1 (TAO kinase 1)
- TASOR (transcription activation suppressor)
- TASOR2 (transcription activation suppressor family member 2)
- TPR (translocated promoter region, nuclear basket protein)
- TTC21B (tetratricopeptide repeat domain 21B)
- UBN2 (ubinuclein 2)
- UBR5 (ubiquitin protein ligase E3 component n-recognin 5)
- USP24 (ubiquitin specific peptidase 24)
- USP34 (ubiquitin specific peptidase 34)
- USP37 (ubiquitin specific peptidase 37)
- USP9X (ubiquitin specific peptidase 9 X-linked)
- UTP20 (UTP20 small subunit processome component)
- VPS13A (vacuolar protein sorting 13 homolog A)
- VPS13B (vacuolar protein sorting 13 homolog B)
- WRN (WRN RecQ like helicase)
- ZBED6 (zinc finger BED-type containing 6)
- ZGRF1 (zinc finger GRF-type containing 1)
- ZMYM2 (zinc finger MYM-type containing 2)
- ZMYM4 (zinc finger MYM-type containing 4)
- ZNF236 (zinc finger protein 236)
- ZNF451 (zinc finger protein 451)
- ZNF460 (zinc finger protein 460)
- ZNF510 (zinc finger protein 510)
- ZNF638 (zinc finger protein 638)
- ZNF644 (zinc finger protein 644)
- ZNF678 (zinc finger protein 678)
- ZNF782 (zinc finger protein 782)

Set: Alstrom syndrome ORPHA:64
